# ATP-dependent polynucleotide 5'-hydroxyl-kinase activity

Organism: Danio rerio
Source: Gene Ontology annotations
Aspect: molecular function
Evidence codes: IEA electronic annotation

Catalysis of the reaction: ATP + 5'-dephosphopolynucleotide = ADP + 5'-phosphopolynucleotide. The polynucleotide may be DNA or RNA.

Genes annotated directly (3):
- clp1 (cleavage factor polyribonucleotide kinase subunit 1): enables, IEA
- nol9 (nucleolar protein 9): enables, IEA
- pnkp (polynucleotide kinase 3'-phosphatase): enables, IEA

Identifier: GO:0051734
Parent terms: is a polynucleotide 5'-hydroxyl-kinase activity
Child terms with annotated genes: ATP-dependent polydeoxyribonucleotide 5'-hydroxyl-kinase activity (3); ATP-dependent polyribonucleotide 5'-hydroxyl-kinase activity (2)
